# CTP biosynthetic process

Organism: Candidozyma auris
Source: Gene Ontology annotations
Aspect: biological process
Evidence codes: IEA electronic annotation

The chemical reactions and pathways resulting in the formation of CTP, cytidine 5'-triphosphate.

Genes annotated directly: acts upstream of or within, IEA (4):
B9J08_000816 CJI97_000818 CJI97_000827 CJI97_000834

Identifier: GO:0006241
Synonyms: CTP anabolism; CTP biosynthesis; CTP formation; CTP synthesis
Parent terms: is a nucleoside triphosphate biosynthetic process; is a pyrimidine ribonucleoside triphosphate biosynthetic process; is a pyrimidine ribonucleotide biosynthetic process; is a CTP metabolic process
